Relations of Homo sapiens CFAP70 in MSigDB transcription factor motif sets, through Pathway Commons

CFAP70 has its expression controlled by RFX1; ZEB1.